# STAT4 (signal transducer and activator of transcription 4)

Organism: Homo sapiens
Source: ChIP-Atlas target genes
Method: ChIP-seq peaks within 5 kb of the transcription start site, averaged over public experiments; at most 1,000 genes are listed

Genes ranked by mean peak score (1000):
LSM2, PUS7L, IRAK4, CYBC1, HPF1, SBNO2, HSP90AA1, SERPINB1, HSPE1-MOB4, HSPE1, HSPD1, NLRC5, STAT3, REX1BD, HEMK2, RNF31, PSME2, TULP2, NUCB1, OARD1, NFYA, IL6ST, GSTK1, TLE3, TAP1,
PSMB9, PARP9, DTX3L, IRF1, DUX4, IFI35, ZNF672, SOCS3, STAG1, MAMDC2, HIVEP2, ID3, NAPA, STRADA, RPS19, SP110, VOPP1, RASGRP1, MRPL24, INTS10, KCNH4, HCRT, PDE4D, FLYWCH2, FOXN2,
JUNB, UBE2L3, IRF9, TIMM9, KIAA0586, UBE2D3, CFLAR, CAMTA1, LMNB1, TPM4, GADD45B, NDUFAF6, ETV6, ZAP70, ARRB2, KRI1, FBXO5, CDKN2D, SDHB, FANCI, PTPRCAP, PRDM1, WIPF1, USP32, TCAF2,
TRADD, HSF4, FBXL8, SRF, PLXDC2, ARID3B, COL23A1, CHMP2B, AFG2A, NUDT6, ZFP36, RNF213, PNRC1, GCH1, KCTD6, FKBP5, LNPEP, TBC1D30, GNS, SAMD10, PRPF6, CFAP54, TTC39C, TBC1D15, EMC2,
SLC35A4, APBB3, RFC2, POLE4, NYX, NUF2, PTCH1, HAPLN3, MAK, IER3IP1, SMG1, AKAP13, HLA-E, R3HDM4, MLLT6, ARIH2, TRAF2, SLFN5, CD53, FOXD4, FRG2, CSK, NCK2, RUNX1, IRF2,
ELF2, NBEAL2, WIPI1, SLC26A11, SGSH, ICAM1, MVP, KIF20A, BRD8, ARHGAP11A-SCG5, ARHGAP11A, MYD88, ACAA1, SETD5, TINF2, GYPC, IPO8, GTPBP8, TXLNB, CD70, CEP162, GNE, MVB12A, GNB2, BST2,
CGAS, HNRNPR, SCAF11, UVSSA, ZNF575, GTPBP6, ELK3, MARCHF5, CPEB3, RARA, RAB27A, TCP1, MRPL18, GALR1, LPP, ACSF3, PUS3, DDX25, TMTC2, ZC3HAV1, NDUFV2, DOCK10, WDR25, WARS1, IL18RAP,
EPSTI1, ZMYM1, SOS2, PA2G4, FOXP1, DSCAML1, CEP295NL, BCL6, TFG, ARHGAP4, ITGAX, TRAPPC8, OSM, TAS2R50, CASP8, ZNF200, RELB, IRF7, TSPAN17, BCL3, YAP1, APOL2, RANBP17, TMEM256, NFKB2,
GMFG, TICAM1, SGCB, SGCA, PPP1R3D, FBXO6, FAM217B, EGR2, CIMIP5, TPT1, KDM7A, FUT7, ARID5A, PRKCQ, TNFSF12-TNFSF13, TNFSF12, ETV3, NME9, PMVK, RIPK1, SLC9B1, RAB22A, AK7, DDX23, STAT2,
DDB2, APOF, ANKRD17, PPP1R16B, RGPD2, RGPD1, TMEM126B, PPIAL4F, PPIAL4E, PPIAL4D, KIF2A, DLG2, RGL4, ETV7, DNAJC21, CCDC28A, ANKRD34B, SLC25A44, RABGAP1, MAML2, CEACAM21, TXNRD1, IL16, ELAVL3, AIM2,
TMEM70, ELOC, SH2B3, NOL10, DGLUCY, LMNA, NFKBIZ, IDH3A, STING1, PSMB8, UCHL5, RO60, LAG3, PTP4A2, SMARCA2, ZNF195, STIP1, LINC02908, ABCA2, LOC112694756, KISS1R, CASP7, RBM43, NBN, MAN1A1,
GTF2IRD2B, PPIAL4H, CAPN15, IFITM1, SLFN12L, PLCG1, NBPF15, IFIT3, TOP1, TRIM37, SMARCD1, VRK2, UCP3, PITX3, GBF1, RNF115, POLR3C, LAPTM4A, IL23R, HK1, STX11, COX6B2, ZCCHC14, TRAF1, TM9SF2,
LCP2, PPIAL4C, APOL6, ST3GAL1, TMEM263, NUP210, DTNBP1, SMC4, IFT80, SERPINF1, PPP3CB, JAK3, SND1, RNASEK, BACC1, OR2T1, SLA, IFNAR2, PPIAL4G, NFATC2, SMG6, PPIAL4A, MAPKAPK3, CISH, NLGN2,
VWA5A, HMGB1, NRDC, PHYKPL, ADD3, FAM167A, PDCD4, SERTAD1, RBM23, PRRG2, NOSIP, RRP1B, IRF8, HSF2BP, C16orf46, LIMS1, DNAJB1, TRPM7, TICAM2, NEIL2, IER3, FLOT1, TMSB10, ENTPD4, IL4I1,
P2RX7, MYO9B, HAUS8, SELPLG, EIF4G3, TBCC, PDE4DIP, DENND4A, BICRAL, APOD, ADARB1, ZNF302, SH3GLB1, PSMD3, OR1J4, LMF1, HELB, HAT1, STRN, DNAH7, IL10, UBE2D1, IL19, DUSP22, D2HGDH,
BRMS1, B4GAT1, HIPK1, ETFB, GFRA4, KLF16, IQGAP1, NT5C1A, ISG15, AGRN, ZNF670, PANX1, HSPA1B, WRAP73, TRIP12, TP73, SELENOH, FBXO36, SLC71A1, INTS8, MUC1, CCR1, PTPN2, PPP1R3B, TRUB2,
COQ4, TMEM123, ZFC3H1, THAP2, QSOX2, CLU, DBP, SYTL3, CTDSPL2, SNRNP70, TMEM243, BTBD1, C9orf72, NAA35, TXK, TNIP2, TC2N, INO80D, ASB2, NIBAN3, KCNA2, CIAO3, C1orf162, GPCPD1, ZNF688,
TPM3, PIK3CD, MKNK2, CAMK2D, BTLA, SYNGAP1, SRSF2, MFSD11, CUTA, APBA2, EFNB1, SLC30A6, ING1, GTF2IRD2, CMPK2, PFKM, KPTN, IFI30, ZNHIT2, PRORP, PPP2R3C, HRH2, FAU, ECE1, UBALD2,
CATSPERQ, SLC52A2, MIDEAS, FBXL6, MTRNR2L8, MND1, HM13, HEATR1, GBGT1, FAM110A, PLSCR1, IDI1, GGACT, FRG2C, DDX60, ARID5B, TMED4, SPA17, SIAE, RNF145, PLK3, MMUT, MAP2K3, CENPQ, ERVH48-1,
CTSC, RTF1, POLD1, SLAMF8, PDP2, CTH, ARHGAP15, ROPN1L, MBNL1, IFNGR1, GLRX, FAM241A, UBP1, TRAPPC9, LIMS4, LIMS3, EEF1AKMT1, CDKN1B, EVI2B, EVI2A, PTK6, HIVEP1, FOXO1, EPB41, TUBB3,
SACS, RTN4, MICAL2, MCL1, MC1R, HDAC4, CSTF2T, TNF, TMEM59, TBC1D2B, RAB29, MIIP, LTA, ATP10A, JOSD2, GNG10, CHMP6, ASPDH, MYB, ARHGEF3, ROM1, HSP90B1, EML3, SKAP2, RASGRP2,
B3GAT3, TNFSF11, SLC71A2, ANK3, TTC7A, SPATA24, MCFD2, HYAL1, NSD1, IDUA, CES4A, TFE3, CNTRL, SSBP4, RBCK1, MGAT5, GRB10, RUNX3, HESX1, APPL1, TRIM21, POLR2E, CCDC200, CD37, TTYH3,
SFMBT2, PKM, FAAH2, S1PR1, TBC1D10C, OCSTAMP, IFNG, GPN2, FOS, ARHGAP45, PLEKHO2, KIAA0040, GSDMD, EFEMP2, COX7C, ZNF460, THAP5, NSUN4, DNAJB9, RBM3, HIBCH, TM2D2, ROR1, PHRF1, LTB4R2,
LTB4R, DIO1, DCUN1D4, CIDEB, ATP6V0D1, AGRP, ADAM9, UHRF2, ICOS, SERPINB9, RPS3A, MTHFD2, FAM234A, DNAL1, TXLNA, RASGRP3, CPD, AKNA, TM2D1, SMG9, PTGER4, PRRC2A, MAZ, KANK1, HPCAL1,
AIF1, ACTR3B, RPS24, POLR3A, RB1CC1, ELFN2, CYP1B1, ANXA2R, SHLD2, NCOA1, GLUD1, SFN, CREBRF, CKS2, TLNRD1, GIPR, ST3GAL5, SHQ1, CENPA, PGGHG, CD226, C2, SLC1A5, WDFY1, NMI,
MTMR1, KRT36, HCCS, CCND2, MAFF, STEEP1, PRPSAP1, PYURF, PIGY, HERC3, QTMAN, EIF2B2, CDC37, UGCG, UBE2B, SGO1, RPL26L1, R3HCC1L, MLX, EBPL, COASY, CNP, CDKL3, TSC22D4, PRSS27,
NYAP1, NAA38, IL6R, FGFBP2, CHD3, ATP5MC1, PPP1R3F, NCF4, MORC3, HAX1, TTC38, SETD1B, RAE1, PKDREJ, METRNL, KDSR, AFF1, TMEM238, TBC1D7-LOC100130357, TBC1D7, SH2D3C, RPL28, RNF126, LSM4, ERO1A,
MS4A8, RNF19A, PDPR, OR10H5, ZNF787, PHACTR4, NF2, BIRC3, AGFG2, ZIM3, UBR1, NSUN6, NCR3, COX18, TKTL1, TEX28, ZNF384, TNFRSF4, RTF2, MAF, GARIN1A, CARD8, BIN1, NUDT4B, FBXL19,
CPNE5, TGFB1, PPP2R5A, KMT2E, TRIM5, TRIM22, GUCA1B, GOLGB1, DVL3, ASXL1, TNFRSF8, PTPN6, PINK1, ZFAND4, UBE2L6, TCF7, SMC6, RAP1A, GEN1, DGKH, CRKL, SMAD4, HCAR1, DYRK1A, CCDC9,
CBARP, BATF, ATP5F1D, VWDE, TTLL1, HRH1, GRK2, ATP9B, ZNF524, ZAR1L, RPS6KA1, HEMK1, FIZ1, C3orf18, BRCA2, ATP2A2, SYT12, SF3B6, OSBP, HERC5, FAM228B, ATP2B4, STAU1, NR4A3, SLC25A11,
RNF167, ZBTB46, TNFAIP1, STAT1, PLEKHA1, NBPF12, LGALS14, IFT20, IFT38, TRPT1, RFTN1, RAB4B, NUDT22, NABP1, MIA, DNAJC4, RORA, HELZ, GFM1, CLASP1, UEVLD, SCML4, TASL, MRPS33, INPP4B,
HEBP2, FASLG, EFCAB13, DIPK2A, CORO6, PILRB, ZNF24, SVIL, RNF4, PPP2R5C, NDST2, SLC71A3P, KLF9, F5, TREML2, RAP1GAP2, IL2RB, ANKRD28, NSMCE3, NGB, FGFR1, DUSP7, TIPIN, SNRPA, GNAQ,
GATAD2A, CYTH2, C1D, ACTMAP, PROCA1, POLR2G, MAP3K14, LPCAT3, IFI16, HAVCR2, SMPD1, MDM4, GP5, CYFIP1, BHLHE40, TSSC4, SH2D4B, SCT, LAIR1, INPP5K, HTATSF1, HP1BP3, DENND5A, CITED4, CDHR5,
CA5B, C19orf12, ZNF221, PIGV, RSPH14, PLAA, PARP4, MMD, KRTAP16-1, KLRD1, IFT74, DICER1, UTP14A, PGAP1, CHD2, SLFN12, LENG9, LAPTM5, CNOT6, ARLN, NFKBIA, CCR6, RXYLT1, AHCY, RAD50,
KATNB1, TMSB4X, SH3BP1, NR1D1, SLC25A30, SLC25A16, PRDM4, PBX4, ORC4, NDUFC1, NAA15, MBD5, GPAT4, FBLN2, EMP1, CTTNBP2NL, CHORDC1, CC2D1B, ATAD2B, ZFP69B, TOX2, LMNTD1, ABLIM1, CHST12, SLC27A4,
RBPJ, PXN, NOLC1, ACP5, PRRC2B, CEP128, ZCCHC10, ZBTB45, TRIM28, TANC2, SLC2A6, PDE4B, HOXB4, HOXB3, GRAP2, EMB, DDX21, MTRNR2L2, MSH3, DHFR, ZNF793, TONSL, SYNGR2, RSPH3, PLEKHG3,
PHF7, MYLIP, MKLN1, MICA, INTS6L, GZMK, BAP1, ARHGAP25, VPS26B, THAP7, NCAPD3, EIF3D, DPAGT1, CSGALNACT1, C2CD2L, SLC39A1, RPS16, CREB3L4, AHCTF1, RGS16, ODF2L, GUCY2D, GDA, CEP20, PRF1,
UBE2V1, SPAST, SDHAF2, RPS2, RNF151, MTPN, LUZP6, KPNA4, DTHD1, CPSF7, COX14, SLAMF7, GPR65, TLR6, STAMBPL1, RICTOR, NUP107, MLF2, MANSC1, LY96, JAML, IL3, FRMPD3, CCDC97, ABCC1,
VSTM5, TENM1, ERGIC2, COPS7A, TSPAN5, TBC1D14, MAP2K6, MAP1LC3B2, IL4R, SZT2, RTBDN, ODAPH, MED8, MAST1, LACTB, CREB3L2, ARHGAP28, ZNF292, TMEM52, ORAI1, OR5AC2, CALML6, C3orf86P, AHCYL1, UBXN10,
PLEKHB2, PLA2G2C, HNRNPH1, CPEB4, XPC, UBB, TMEM87A, SNX16, MSL2, LSM3, GANC, DPEP1, TSEN2, TAF9, RAD17, PRRC2C, IL21R, GALC, AK6, PDPN, EHD1, VPS11, LMO2, HSPA1L, HSPA1A
